autosomal recessive limb-girdle muscular dystrophy type 2E
Rattus norvegicus, Alliance of Genome Resources disease annotations

An autosomal recessive limb-girdle muscular dystrophy that has material basis in homozygous or compound heterozygous mutation in the gene encoding beta-sarcoglycan (SGCB) on chromosome 4q12.

Identifier: DOID:0110279
Synonyms: autosomal recessive limb-girdle muscular dystrophy 4; beta-sarcoglycan limb-girdle muscular dystrophy; beta-sarcoglycanopathy; LGMD2E; LGMDR4; limb-girdle muscular dystrophy due to beta-sarcoglycan deficiency
Parent terms: is a autosomal recessive limb-girdle muscular dystrophy
Evidence codes: IEA electronic annotation

Associated genes (1):
- Sgcb (sarcoglycan, beta): implicated via orthology, IEA based on SGCB (Hsa), Sgcb (Mmu)
